positive regulation of protein kinase C signaling (GO:0090037)
Mus musculus, miEAA, GO Annotations indirect mature

microRNAs (49):
mmu-miR-105 mmu-miR-106a-5p mmu-miR-1192 mmu-miR-126a-3p mmu-miR-140-5p mmu-miR-141-3p mmu-miR-142a-5p mmu-miR-146a-5p mmu-miR-150-5p mmu-miR-154-5p mmu-miR-15a-5p mmu-miR-16-5p mmu-miR-17-3p mmu-miR-17-5p mmu-miR-1964-5p mmu-miR-1971 mmu-miR-1981-5p mmu-miR-200a-3p mmu-miR-20a-5p mmu-miR-20b-5p mmu-miR-219a-5p mmu-miR-26a-5p mmu-miR-291a-3p mmu-miR-294-3p mmu-miR-295-3p
mmu-miR-29b-3p mmu-miR-302a-3p mmu-miR-302b-3p mmu-miR-302d-3p mmu-miR-3110-5p mmu-miR-329-3p mmu-miR-340-5p mmu-miR-344d-3p mmu-miR-344e-3p mmu-miR-362-3p mmu-miR-369-3p mmu-miR-374b-5p mmu-miR-381-3p mmu-miR-410-3p mmu-miR-466f-3p mmu-miR-466i-3p mmu-miR-495-3p mmu-miR-499-5p mmu-miR-5125 mmu-miR-5127 mmu-miR-539-3p mmu-miR-541-5p mmu-miR-664-3p mmu-miR-93-5p
